ZNF479 (zinc finger protein 479)
Homo sapiens, ChEA3 tissue library, ovary

Content: genes co-expressed with the factor in samples of this tissue

Co-expressed genes (300):
ZNF734P, NPY6RP, SMG1P6, SMR3B, ZNF733P, RP11-163O19.16, DEFB116, LCE6A, OR56B4, AL031601.5, ST13P12, OR10J2P, OR6N2, TRIM51CP, GJA10, OR4K15, KIR3DL3, OR2L3, KIR2DP1, TRIM49B, DEFB107A, OR10A7, OR6Y1, KIR2DL2, OR2L5,
FRG2EP, RP11-632K20.2, AC108938.3, LINC03052, OR1D5, BTG4, OR4N3P, OR14I1, CH17-262O2.2, CABS1, KIR3DL2, GPX5, RGPD6, OR2L13, OR2T27, OR2L2, RP11-439M15.1, OR2M2, OR2J3, CFAP141, DEFB104A, RP11-216M21.8, ZNF840P, HNRNPCL3, RP11-119D9.4,
OR10H4, OR51M1, CCNYL3, TRIM49C, DEFB104B, RP11-213G2.3, RP11-56P9.11, OR2M4, OR56B1, SEMG2, OR5AR1, CXorf51B, OR1L1, OR52B1P, SPDYE7P, OR7E145P, CTD-3187F8.12, CTD-2132H18.5, ZNG1E, ZNF705CP, OR4G2P, CIMIP6, CH17-132F21.4, RP11-585F1.6, PGLYRP3,
OR6C74, DEFB110, OR10Z1, DEFB119, DGAT2L6, HNRNPA3P5, GRXCR2, NF1P7, RP11-114H24.2, OR4K8P, OR7E37P, ZNF705EP, RSPO2, OR5BS1, TPTE2P3, TRIM43B, AC125634.1, OR6K2, DNASE2B, OR2T1, PARG, PZP2P, OR51K1P, OR4K2, CHIA,
ENTHD1, INTS4P2, FSHB, OR6M1, LALBA, ACCSL, BMS1P3, SMG1P2, OR4B1, DEFB108B, OR51F2, IL9, TRGJ1, TRGJ2, NPIPB1P, CHEK2P2, OR52A5, TRIM77BP, CR1L, OR10T2, IZUMO3, DEFB107B, TRIM64C, HNRNPA3P13, BMS1P9,
GOLGA8UP, KIR3DP1, SLC22A24, IL36B, AP000445.2, CCDC63, BPIFC, PRAMEF15, TCP11X3P, GOLGA6D, OR4X2, LRRC53, OR51H1, ADAD1, PRAMEF31P, OR6P1, KIR2DL4, DEFB108E, BPIFB6, RHAG, GABRR3, OR6B1, TMPRSS11F, TARDBPP2, ZNF705B,
OR1D4, NF1P10, PSG7, CEP170P1, TCP11X2, SMR3A, TRIM53CP, AC009237.4, PSKH2, OR2AK2, OR13G1, LRRC72, CPO, HNRNPCL2, OR10D4P, PTPN20CP, RP11-368J21.3, SPATA22, RP11-166N6.1, OR1A1, MEPE, DDX4, BMS1P11, TCP11X1, POTEB,
GPR139, ZNF285CP, PNLIPRP2, PRAMEF22, OR9G3P, OR51A7, OR2T7, C1orf105, SPANXN4, RP4-801G22.2, ANKRD30BP1, OR1L8, OR2W1, OR56B2, RP11-754I20.3, C2orf78, OR4C13, OR10J3, AC079395.1, OCM2, UOX, GOLGA6B, AC004980.8, KRTAP21-1, ERVV-1,
TRIM51DP, GOLGA8DP, SLC26A5, GOLGA8EP, RP11-79C23.1, SLC6A5, OR56A5, OR4H12P, KIR3DL1, RP11-1396O13.14, OR51F1, SPO11, OR6C75, CTD-2299I21.1, CTAGE1, IFNA10, PRAMEF10, KRT1, LIPI, PRAMEF25, UGT2B24P, KRT39, RP11-597K23.1, PRAMEF33, RP11-163O19.10,
OR51G1, CCDC175, GHRHR, UBTFL5, OR6K6, OR4M2, HSPD1P3, GPRC6A, OR2T4, OR11K2P, CCDC196, TRIM51G, PRAMEF6, AWAT1, KIR2DS3, RP11-1396O13.13, OR52E2, SMG1P1, UGT2B25P, RP1-321E8.5, UBTFL7, RFX6, OR2AG1, OR6M2P, TOX4P1,
OR4F21, SPAG11A, DEFT1P2, OR4C5, ZC2HC1B, OCM, WEE2, MTND5P8, ODF4, SPINK14, SEPTIN14P1, MPL, TSBP1, SLC15A5, OR2M3, KRTAP26-1, OR10A5, SPATA31A3, SLC25A31, RIT2, OR51B6, OR2G6, BP-21264C1.1, OR4C3, OR5B2,
OR5D18, BMS1P13, AC006548.19, AC009237.10, C5orf47, SPATA16, OR10D3, DEFB121, OR4N2, OR1L4, GSTA7P, OR1N2, SPAM1, TPTE2P1, ZNF847P, OR12D1, OR6C3, GOT1L1, OR1F2P, OR1D2, OR4K11P, OR5H3P, OR1E2, C1orf94, RP11-51L5.4
